MAP3K13 (mitogen-activated protein kinase kinase kinase 13)
Homo sapiens, KEA3, mentha library

Content: binding partners from mentha

Interacting proteins (11):
IKBKB, GLO1, H2AC20, STAT3, HLA-DRB3, KLHL20, PRDX3, MAPK8IP1, MAP3K13, MAP2K7, INPPL1
